Transcription factor: ZNF674 (zinc finger protein 674)
Species: Homo sapiens
Database: ChEA3 tissue library, all tissues
Content: genes co-expressed with the factor in samples of this tissue

Co-expressed genes (300):
TCF23 AMD1P4 ZBTB8B RP11-307A17.2 TRIM73 ZNF793 MPV17L CA5A MCF2L2 AP4S1 ZBTB8A HCAR1 USHBP1 ZNF713 C2orf92 FAM221A C5AR2 GTF2IRD2 SLC35E3 TSLIG3C TMEM213 MORN3 SAG OLA1P3 CTD-2521M24.4
AC156455.2 C2orf81 RP11-111M22.2 PDE6A YWHAQP5 ZNF556 CDKL5 CATSPERG ZNF382 RDH13 CFAP97D1 PPP5D1P GABPB2 ZNF716 RPS6KA5 AP006285.1 AP006285.2 RP11-153M7.3 CRX BCAS4 PCDHB1 ZNF665 SLC9A4 NPFFR1 KCNG4
SLC25A16 CMB9-22P13.1 PKD1L2 CTC-281F24.3 MTFMT ACBD7 OPRD1 P2RX5-TAX1BP3 SEC14L6 TMEM266 SPRYD4 HERC2P5 AC016712.1 IZUMO2 OPA3 ZNF774 OR7D2 ASB3 GALR1 AC110926.4 HERC2P8 RP11-44F14.1 ZBTB25 IDO2 CRPPA
ZNF891 ZNF26 RP11-2I17.1 RP5-1000K24.2 NUGGC ASPA RP11-15G8.1 ADGRD2 SLC26A8 CNR2 RP11-286N22.8 C4orf36 AC073065.3 C1orf167 ZNF8 ATP1A4 ZNF383 RP3-499B10.3 KB-1980E6.2 MPLKIP WTIP PCDHA4 PDZD7 TRAPPC2 HELB
CEACAM22P ZNF431 FAM227A ELOCP33 IGHVII-30-43 TRIM72 ZNF283 NCMAP ZNF726 RPLP0P2 WDPCP C15orf40 RP11-169L17.3 CCDC122 AL354828.2 FAAP24 ZNF70 ASB18 RILPL1 RP11-586D19.1 TMEM192 SLFN12L LINC02210 HINFP CYB5R5
GNRHR2 ZNF527 DISP2 LHFPL5 STMND1 TAF8 ZNF506 VWA5B1 XKR9 POLN CCNB3P1 GEMIN6 MRPS17P1 RP11-347C12.3 LRRC57 ZNF843 CATSPER2 METTL2B STRC DRC8 ADAMTSL3 TCEANC2 TOGARAM2 ZNF169 CABP4
TLCD2 FBXO48 ALG14 MYCBPAP DOCK8-AS1 ZNF396 HTN1 BNIP3P28 L2HGDH F2RL3 PGBD4 BNIP3P37 FOXL2NB GTF2IP7 AC012454.4 RP11-270M14.1 RP11-1016B18.1 TSPAN10 CRYBB2P1 CYSLTR1 RP5-961K14.2 LRMDA LRRC74B ACOT11 UBXN2A
ORC4 SCAND2P AGO3 ZNF99 DHODH SPIRE2 ZNF445 LLPH SPATA6L EFCAB11 KLHL33 ATP6AP1L INO80C RP11-44D5.1 RP11-515E23.1 RP11-455G16.1 LRTOMT C9orf85 CFAP92 SPINK9 DRAXIN ZNF554 YIPF4 ZNF347 TMEM212
PDE4C PCDHGA8 XPNPEP3 RP11-390M11.1 RPP14 CA5B RAD51D DDX50P1 RP11-74M13.4 INPP5B ZNF829 ZNF568 VENTX AC083899.1 ZNF557 ZKSCAN3 CFAP69 RP11-229P13.2 ZNF785 RP11-10O17.1 FBXO27 TMEM236 PDCD6IPP2 ABCB9 SLC36A2
SUZ12P1 MSANTD1 CCDC30 PTGES3L GPALPP1 IL12RB1 AACS STPG1 LRCH3 GRAMD4P3 HNRNPA1P54 ARL17B ANKS4B TMEM105 RP11-809N15.3 AL353898.1 RPAIN MANSC1 GSTO2 CYP3A43 CTD-2245F17.3 CSPG4P12 TTC7B RP11-820K3.3 ZNF814
SFXN2 MTND4P30 PGM5P2 PAAF1 KCNMB1 ZNF471 NIM1K RP11-551L14.4 PLIN5 KIR3DX1 NMNAT1 AC009967.3 CCDC150 RP11-617J18.1 AC010287.1 PEX26 IHO1 GRM6 HOGA1 PRSS27 SH2D3A CASP16P CLN3 KIAA2012 ATP8B3
RP11-266L9.1 LRRC36 OLA1P2 CYP27C1 FUT2 GSG1 CHST12 TMEM116 KCTD19 CFAP74 AC005176.2 ADAMTS7P4 ODAPH FER1L5 CLNK MOGAT3 RP11-153I24.5 TSLIG1 CCDC38 NOS1 HAP1 ARHGAP28 RP11-648O15.1 C6orf141 HRH4
